Organism: Homo sapiens
Source: KEA3, KinomeScan library
Content: kinases bound by a drug in KINOMEscan assays

Kinases bound (1):
EGFR

Set: Gefitinib
